Organism: Homo sapiens
Source: Enrichr library Rare Diseases GeneRIF ARCHS4 Predictions
Set type: genes associated with a disease
Resource: https://www.ncbi.nlm.nih.gov/gene/about-generif

Genes (200):
ABL1, ACIN1, ADAR, ADIPOR2, AKT1, ALDH4A1, ANAPC2, ANKRD52, ANO6, AP3D1, APH1A, ARHGAP35, ARHGEF11, ASXL1, ATN1, ATP2A2, ATXN1L, ATXN2L, ATXN7L3, BAG6, BAZ2A, BLTP2, BRD2, CABIN1, CARM1,
CCAR2, CDC42BPB, CERS2, CHD4, CHERP, CIC, CKAP5, CLTC, CLUH, CMTR1, CNOT1, CNOT12, CNOT3, CPSF7, CTNND1, DAG1, DDB1, DDX17, DDX42, DHX37, DHX38, DIDO1, DLST, DNM2, DOT1L,
DVL3, DYNC1H1, EEF2, EIF3B, EIF4G1, EP300, EP400, EPB41L2, ERF, FAM168B, FBXL19, FUBP3, GAK, GANAB, GATAD2A, GCN1, GLYR1, GPR107, GTF2I, GTF3C1, HCFC1, HDLBP, HEATR1, HIRA, HNRNPL,
HNRNPU, HNRNPUL1, HTT, HUWE1, IGF2R, ILF3, INCENP, INPPL1, INTS1, IPO7, KDM3B, KDM5C, KHNYN, KHSRP, KIF1C, KMT2B, KPNB1, LARP1, LMNB1, LMNB2, LONP1, LRP5, MAML1, MAZ, MCM3AP,
MDN1, MFN2, MINK1, MLEC, MOGS, MPRIP, MTOR, MYBBP1A, NACC1, NCOR2, NDST1, NEURL4, NFE2L1, NOMO1, NOP9, NPLOC4, NSD1, NUMA1, NUP153, NUP205, NUP98, OSBP, PBX2, PCNX3, PHRF1,
PKD1P1, PLCG1, POLR2A, POM121, PRKDC, PRPF8, PRR12, PRRC2A, PRRC2B, PSMD3, PTBP1, PTPN11, RAB35, RAD23B, RAI1, RALGAPB, RCC2, RNF169, RNF40, RP11-958N24.1, RPTOR, RRBP1, SBF1, SCAF1, SCRIB,
SEC16A, SENP3, SEPTIN9, SETD1A, SFPQ, SKI, SLC12A4, SLC39A7, SLC4A2, SMARCD1, SMG5, SMPD4, SNRNP200, SP1, SPTBN1, SRCAP, SREBF2, SRRM2, STRN, STRN4, SUPT6H, SYMPK, TAF15, TAOK2, TASOR2,
TCF20, TICRR, TJP2, TMEM63B, TRAPPC10, TRIM28, TRIP12, TRRAP, U2AF2, UBP1, UBR4, UBTF, UGGT1, UPF1, USP19, USP24, VAV2, WNK1, XPO1, ZBTB12, ZC3H7B, ZDHHC5, ZNF592, ZNF768, ZSWIM8

Gene list: Double uterus-hemivagina-renal agenesis
